congenital disorder of glycosylation type IIc
Xenopus laevis, Alliance of Genome Resources disease annotations

A congenital disorder of glycosylation type II that has material basis in an autosomal recessive mutation of the SLC35C1 gene on chromosome 11p11.2.

Identifier: DOID:0070255
Synonyms: CDG2C; CDG IIc; CDGIIc; congenital disorder of glycosylation type 2C; Rambam Hasharon syndrome; RHS
Parent terms: is a congenital disorder of glycosylation type II; is a autosomal recessive disease
Evidence codes: IEA electronic annotation

Associated genes (2):
- slc35c1.L (solute carrier family 35 member C1L homeolog): implicated via orthology, IEA based on SLC35C1 (Hsa)
- slc35c1.S (solute carrier family 35 member C1 S homeolog): implicated via orthology, IEA based on SLC35C1 (Hsa)
